# decreased P wave amplitude

Organism: Mus musculus
Source: Mouse Genome Informatics, Mammalian Phenotype annotations of single-gene genotypes

reduction in the size (height or maximum displacement) of the P wave

Genes whose perturbation gives this phenotype (3):
- Dmd (dystrophin, muscular dystrophy): Dmd<mdx-5Cv>/Dmd<mdx-5Cv> PMID:16857961
- Gsk3b (glycogen synthase kinase 3 beta): Gsk3b<tm1Dral>/Gsk3b<tm1Dral> PMID:27170944
- Dsg2 (desmoglein 2): Dsg2<tm1d(EUCOMM)Wtsi>/Dsg2<tm1d(EUCOMM)Wtsi> PMID:27170944

Identifier: MP:0010509
Synonyms: reduced P wave amplitude
Parent terms: is a abnormal P wave
